GO term: negative regulation of vitellogenesis
Species: Caenorhabditis elegans
Database: Gene Ontology annotations
Description: Any process that stops, prevents or reduces the frequency, rate or extent of vitellogenesis.
Identifier: GO:1903187
Synonyms: down regulation of vitellogenesis; down regulation of yolk production; down-regulation of vitellogenesis; down-regulation of yolk production; downregulation of vitellogenesis; downregulation of yolk production
Parent terms: is a negative regulation of cellular component organization; is a negative regulation of multicellular organismal process; is a regulation of vitellogenesis
Regulates: negatively regulates vitellogenesis
Aspect: biological process
Evidence codes: IMP mutant phenotype

Genes annotated directly (1):
- pqm-1 (Zinc finger transcription factor pqm-1): involved in, IMP (occurs in intestine) PMID:27401555
